Organism: Rattus norvegicus
Source: Rat Genome Database disease ontology annotations
Evidence codes: ISO sequence orthology; ISS sequence or structural similarity

Genes annotated directly (3):
- Cplane1 (ciliogenesis and planar polarity effector complex subunit 1): ISO from OMIM; ISO from ClinVar PMID:16199547; ISO PMID:25877302; 1 more
- Crb2 (crumbs cell polarity complex component 2): ISO from ClinVar PMID:15851977
- Scn4a (sodium voltage-gated channel alpha subunit 4): ISO from ClinVar PMID:10534266

Disease: Joubert Syndrome 17
A Joubert syndrome characterized by episodic hyperpnea, abnormal eye movements, ataxia, and global psychomotor retardation that has material basis in compound heterozygous mutation in the C5ORF42 gene on chromosome 5p13.
Identifier: DOID:0110986
Synonyms: JBTS17
Parent terms: is a Joubert syndrome
